Set: Wt1
Organism: Mus musculus (genes given as human orthologs)
Source: Harmonizome dataset JASPAR Predicted Mouse Transcription Factor Targets 2025
Set type: transcription factor
Association: target gene-transcription factor associations predicted using known transcription factor binding site motifs
Measurement: association by computational motif search
Wilms tumor 1. This gene encodes a transcription factor that contains four zinc-finger motifs at the C-terminus and a proline/glutamine-rich DNA-binding domain at the N-terminus. It has an essential role in the normal development of the urogenital system, and it is mutated in a small subset of patients with Wilms tumor. This gene exhibits complex tissue-specific and polymorphic imprinting pattern, with biallelic, and monoallelic expression from the maternal and paternal alleles in different tissues. Multiple transcript variants have been described. In several variants, there is evidence for the use of a non-AUG (CUG) translation initiation codon upstream of, and in-frame with the first AUG. Authors of PMID:7926762 also provide evidence that WT1 mRNA undergoes RNA editing in human and rat, and that this process is tissue-restricted and developmentally regulated. [provided by RefSeq, Mar 2015] (NCBI Entrez Gene Database, 7490)
Link: https://ncbi.nlm.nih.gov/gene/22431

Genes (2500):
SYCP3, PRAMEF7, FAM9B, H2AL3, DDX59-AS1, VN1R5, FBXW12, ZNF34, TRIM5, ZNF429, SLC38A1, CHD3, PITX2, HEMGN, KLK1, SERPINA1, RALGPS1, CREBZF, DEFA6, ATP2B3, TBL1XR1, SPOP, ADCY6, TSHZ3, ZNF845,
KRTAP4-5, ADARB2, LY6S, CERS6, SMOX, SYNGAP1, GDNF, LRRC4B, OR2B11, TCEAL6, KRTAP4-1, MICA, ETF1, BLMH, PSMD14, GMEB1, RSRC1, GALNT15, ATP2B4, CCDC88B, ZRSR2, SHOX2, TBKBP1, CD209, SH2D1B,
MSI2, SORCS3, PRRX2, HPCA, SLC15A4, WNT6, QTMAN, SHISAL1, NCF1, HOXA4, GRIP2, PPP1R1B, AKT3, GAR1, CXCL3, BICRAL, RBM12B, KLF2, SLC25A24, SHANK3, TAB2, SSX4B, H2BC13, TOX4, LRRC42,
GSTM1, GLS2, RTN4RL2, USP32, SLC4A9, ADAMTSL4, ZIC2, ARF3, HSD3B1, AKAP17A, STX4, NUP62CL, REEP5, L3MBTL3, DCHS1, BRD2, AGFG2, SYAP1, PRDM6, CNOT6, MYL2, BCOR, SEL1L3, IFT25, SBK3,
UBAP2L, NT5C1A, MRGPRF, NEXMIF, POU3F2, SLFN11, PRMT1, SOX1, CLDN34, ZNF423, OAS1, SLC25A15, BRD1, GAP43, KRT5, IFNA7, PARD3, NLRP4, DMTN, MLANA, STX1B, MEMO1, PABPC1L2B, TSC22D1, ELAVL3,
CEACAM19, GLIS2, NXPE2, CDC5L, ATP13A5, ARHGAP32, TRERF1, KLF17, CCL27, MKS1, SLC2A9, BTN2A2, ZMYM5, ATP2A2, CDK8, BASP1, UNCX, PDE6D, ASRGL1, PHPT1, WWC2, KALRN, SMIM40, HOXC4, ATP1A3,
COL6A2, TMEM39B, LOC107987479, KCNK3, ZMYM4, DYNLT1, KLC3, TAF7L, KLK14, HNRNPL, MEX3A, SETD5, NOVA2, NR2F1, UCN2, DNAAF6, DCAF5, GUCA2B, LRCH2, LCA5, SH2D3C, VRTN, SCO2, INAVA, USP34,
SYNCRIP, GGNBP2, TMEM252, UBE2R2, USP9X, SBNO1, SOX5, NTAQ1, MLF2, WSB2, FAM78B, GUCY1A2, CTBP2, FBXL15, ZNF787, BHLHE40, UBE3B, BEX2, KRTAP5-2, GAREM1, NCOA1, SOBP, KCNQ3, SMG7, CXXC4,
SAPCD1, ORC4, ADAMTS10, CALM2, TRRAP, RAI14, PPP5C, APBB1, TRO, BNIP3L, TAOK1, NUMBL, ATXN1, PKNOX2, CDC42SE2, GABPB2, IL11RA, FIZ1, KRT6C, PLAG1, KCTD10, PRR23B, RIPK2, SLC25A23, RRAGD,
CTDSPL, VDR, S100PBP, YARS1, RBPMS, MACIR, EP300, KDM2A, KCNH8, WBP2, CRTC1, BLCAP, ADAM33, SLFN12L, PCBP4, KCNB1, PTGFRN, ACR, SV2A, FBXO36, ADA, HIVEP2, PRRC2B, CECR2, EML5,
CEP55, KRTAP5-11, HOXB13, RYR3, NRGN, CLN6, B3GNT3, LZTS3, THRB, NTAN1, FGFR2, LIMK1, GPRIN2, AUTS2, ASCL1, PAK4, FEM1C, MOGAT1, RALY, FAM20B, LRBA, ST8SIA2, ZNF780A, ARHGAP39, STS,
ZFHX2, LONP1, TOB1, ZNF609, GJD3, NEDD4, TMCC3, PFN1, COPS7B, NAB1, CFH, LARP7, RNASE1, EIF2S3B, GNG12, GTF2IRD1, MPP2, MEA1, KCNJ11, AXL, FBXO6, PCNX1, GABRA3, ELF2, NNT,
ATXN7L3, ADGRB1, CBX4, SCRT2, TANC2, PRRG1, ADNP2, CDK9, CHCHD7, SLC38A8, HNF1A, GTPBP6, FXN, MAMLD1, GABRB2, NCOA2, PTPMT1, TMEM185B, ZNF654, PRSS53, VPS37D, NSMCE2, HIVEP1, NUMB, PTPRN,
GRB2, FASN, CTNND1, DNPEP, KLF12, KLF7, NHSL3, IGSF21, ATXN10, PHF21A, SOAT1, ZSWIM3, MOV10, CHID1, WIZ, RIN1, GLT1D1, NGFR, KRT9, KCND3, DBNDD1, GPN3, FAM216A, DUS3L, RRP7A,
ABCA12, ARHGAP35, MAP3K1, TTLL4, LILRB5, SGMS1, DLGAP3, GBP6, AP1S3, DLC1, LRRC63, TNFRSF12A, CRACDL, LEF1, UNC13D, KRTAP29-1, TMEM150C, TP53BP1, SLTM, ZSWIM5, SP3, TSPYL2, OS9, CLCF1, ZBTB7B,
CRLF3, SLC17A5, ADAM15, CSNK1D, IQGAP1, VPS26B, SMAD3, SSH1, ASPHD2, BCL9, FAM171A2, SLC6A20, ELF3, PRRT1, SPATA32, WDFY3, CAPN5, SP4, NEUROD2, CLCNKA, CYP4F12, ATOSB, FKBP2, UBAC2, SLFNL1,
NCKAP1, SPTB, DOP1B, KIRREL1, PABPC4L, MDM2, GAPDH, BATF3, ATN1, FGF13, MPLKIP, TMCC1, WASHC5, STAT5B, LNX1, SOX10, ESRRA, SGPL1, UBQLN2, STK39, HOXD1, TJAP1, PDHX, LRRN4, CTDNEP1,
ACOT8, OR5P2, ZBTB2, MB, ACTR3, ZFP91, LPXN, LHX9, SOHLH1, CLDN3, RBMS1, SLC24A3, WDR6, SOX13, MAML3, METTL17, NACC1, PRDM16, NEURL1B, ANKRD17, NELFE, PIGU, RHOH, MFN1, POU6F1,
REV3L, TIRAP, MTARC1, LPCAT3, ARID2, ZBTB35, TCN2, ZIC1, SNRPD3, TINAGL1, ACAA1, KMT2D, ILRUN, TWF1, HNRNPA0, IFIT3, ZMYM3, FAM43A, CHTF8, UTP4, DERPC, GPRIN1, HDAC6, HOXC8, REPS1,
RARG, SIAH1, POU2F1, TMTC4, TRIM41, GML, FAM78A, SNAP29, RAB43, NCAPD3, PRKCZ, CCDC9, PODN, RGS9BP, KDM3A, MYCBP2, CYCS, RAB5C, MRC2, USP22, DOCK10, CAMTA1, CGGBP1, NBEA, RNF19A,
ENC1, KRT79, RBM15, CRTAC1, KAT6A, RNPEPL1, ZFPM2, SDC3, PON2, BCAR1, FAABTP, POLR1D, CLSTN1, ZNF233, ATRX, UBASH3B, SOS1, PFKP, ICMT, CELF4, GNL1, FOXJ1, ANKRD60, RTTN, RIMS2,
LETMD1, CADM4, FYB2, SERPINE1, FZD5, HNRNPU, SBF2, SIX4, TTC33, PPIP5K1, SMAP2, BRD4, H4C15, GNA13, SMARCA1, LDB2, CDK6, EMILIN1, INTU, HMGN1, PAQR9, ALYREF, PHGDH, TEX30, KLHL14,
FANCI, EPX, BRSK1, ADGRL1, ADGRG5, ZBTB16, ZNF524, USP27X, CLEC4M, GLI1, ARHGAP9, GSK3B, VSTM2L, DHX34, SYNC, C1D, VWA1, ING3, EIF1AD, PLPPR3, ENTPD5, BBOF1, DPEP3, PI4KA, SEMA3B,
ZNF653, DENND1A, EIF4A1, OLFM2, ADAMTS6, SNRPE, NGB, GPC1, TCP11, ONECUT1, ARHGAP21, INTS6, LINGO1, TCFL5, VEGFC, SUGCT, RBBP7, DMAP1, ILDR2, LYPLA2, TNNC2, SLC9A7, ARHGEF28, UBE4B, ETS1,
PITRM1, CYP2A7, BMPR1A, TTC38, CSTA, NYAP1, PTPN4, BCORL1, DRAP1, MPZ, TNNT1, ABRACL, DDI2, MAGEB6, UGT8, APOL3, NFX1, MEX3C, TCF7L2, SETBP1, MSANTD5, MAFA, NTF3, RUNDC3B, PPY,
UBR5, CLCN4, MAP3K12, RBPMS2, TNIK, CBX8, RNF111, LEMD3, EGFL6, AEBP1, ATP11A, SGPP2, SAMD4A, ACAN, CDKN2A, SEMA4D, BDNF, GGN, ALG2, SEC61B, SLC34A3, MAGI2, CACNB4, KIFC1, DXO,
WHR1, KCMF1, ZNRF1, TNS1, USP25, AXIN2, CATSPERG, PRRC1, LAYN, MANSC4, YAP1, TRIM8, LCORL, PSMB8, MN1, PTPN12, OR2AG2, NODAL, FBXO32, LSM11, ALDH4A1, RASA2, STEAP2, HOXB9, SLC6A4,
DOCK3, DCXR, PTPRJ, GNB2, ANG, LHX6, ATP9B, ABI1, FMNL3, BMP1, DTWD1, FAM227B, UBAP1, RASSF8, DUSP28, ZNF316, ATXN7, AP4B1, DCLRE1B, TXN2, TMEM40, DRC1, ADGRL2, KRABD1, UBE2H,
CTTNBP2, THOC3, DUSP4, PARP14, CCDC102A, PBX2, SERPINA3, RCAN2, TRIM3, MPHOSPH6, USP3, TMEM151B, EID1, KCNE1, CLEC2D, TRMU, SOCS4, RASSF3, LRFN4, FERMT2, PCBP2, LETM2, FRYL, SCAF1, XYLT1,
CSMD2, CES2, NLGN4Y, NEFH, NETO1, CREBBP, STX2, PPP1R2B, IRF2, ZNF236, SENP6, ERC1, PIGP, ORMDL3, SNX31, FUNDC2, HS2ST1, DENND2A, SRGAP2, EBF1, SOCS5, TMEM114, LRRC23, RNASET2, RPS5,
SEPHS1, TRA2B, SLC35C1, PDZD2, MEIS2, KRT10, FADS2, GPRC5C, PIP4P2, CENPS-CORT, HMGCLL1, NOTCH3, NNMT, SERPINB9, BCL11B, SRSF12, OR10A3, PTMA, CDC25A, SULF1, ARL5A, GPSM3, APLN, HNMT, TRMT11,
ZHX2, GUCD1, MAN1A2, TGFB1I1, CCKBR, CHRNA10, HERC3, JMJD8, INTS3, CD177, MYH7, KLRB1, TBCC, BNC2, KHNYN, PNMA6F, RRAD, RASGRP2, PCDH1, SEC14L1, ZFYVE1, SEMA6B, RNF214, KRT2, TNFSF13B,
PPM1E, SKIC2, ASXL3, MBD5, BAIAP2, COMMD2, SCRG1, ABCC5, CHRD, CHD6, MAP9, STK32B, ADGRE5, DRP2, POLR3A, STXBP5L, ZSWIM6, AP2A1, MDK, DMTF1, KCNA5, ARL3, SFXN2, ROBO3, CARD10,
LMO4, DDIT3, RNF2, RHBDL3, FIGNL2, CES1, ERN2, DGKH, CRLF1, CD9, HDAC1, TIPARP, USP54, AIG1, IQGAP2, FTL, ZNF629, VPS25, ST8SIA4, RCOR1, PPP1R13B, CCM2L, MCIDAS, ELFN2, DARS1,
EFNB3, WDR82, EFCAB8, GARNL3, ACTRT1, SLC25A37, CBL, GRAMD1B, ASAP1, ALOX12B, RCAN1, ERBB4, SNRPB, PCBP3, DLL1, MACROH2A1, KRT19, CD109, FBXO2, FBXO44, PBX1, GYS1, JPT2, KRT1, GRID2IP,
CBX3, EPN2, TSLIG3C, CCT7, UBE2S, ANKRD44, ATP13A2, ABCF2, AMPH, HNRNPC, RFTN1, LGALS4, HMGA2, ELOVL2, LYRM7, TNIP2, ZBTB44, TESC, PCDH11Y, AKAP10, SIX2, RELB, CDH2, JADE2, MRFAP1L1,
LAMA5, PPP2R2A, FNDC1, ADIPOR2, AGO1, FKBP10, LBX1, OR4C15, MYB, UBXN6, F8, SERTAD2, STKLD1, SYNPO2L, DGKK, CCL21, EGR3, SPNS1, SLC8A2, WDR13, XKR6, GPR3, PRICKLE1, HRH3, HFM1,
HR, TGFBR3, NF1, NOCT, CNKSR3, PURB, TBC1D4, PAGR1, BRD10, BTG3, NUDT6, RPAP3, NANOS3, CA3, GSDMC, EED, IKZF4, MAGED2, VKORC1L1, MAGEA10, ARID4A, LOC102724560, PPFIA3, PLEKHM2, PLCB2,
ENAH, HFE, ADAM32, GAL3ST3, GPBP1, SLC30A1, INIP, SEMA5B, ANKRD11, C1QTNF5, BCL11A, MC5R, TEX264, NDUFB11, PPRC1, EGR1, MFSD6L, MYCN, RC3H2, SPRED3, DSC3, ACSL6, CSRNP1, ENPP7, SNAP25,
TRIM52, MTFP1, SNURF, SDF2L1, CAPN1, PRM3, IRX6, GLMN, CADM3, MCM6, GBA1, TTLL1, FBXO4, SRCIN1, PCSK7, RAB3IP, DENND3, TSLIG3B, FRAT1, WBP1, RFX4, SGO2, CFAP221, NELL1, UBL3,
DUSP2, PRMT3, FAM219A, DNAI1, EPPK1, GPR179, KCNA6, STAT3, OPN1SW, FOXR2, NCKAP5L, SLC16A2, ZBTB10, PEPD, YWHAE, FGF16, P3H4, PLXNA4, TACC1, DDX5, DLGAP4, WDR26, PHACTR4, KIF7, RFFL,
NEUROD1, G6PC2, MAP3K9, AK8, TEF, PTAFR, NKIRAS1, RPL15, ACKR4, HERC4, PRNP, ANKRD13B, RIIAD1, P4HB, ISM1, ARL14EPL, AKAP1, RFX2, MARCHF11, BIRC3, INO80C, SPPL2C, STMND1, KIF26A, ERICH1,
CCL2, GPATCH8, SAFB, SAFB2, URAD, TPBGL, THOC7, PLEKHF2, ZBTB14, LUC7L3, SIRPB1, TESMIN, SIAE, GREB1, ZDHHC17, UTP3, WT1, PRPH2, CNTNAP1, ARIH1, PRSS2, LGI2, PLIN1, F13A1, KANSL1L,
BGLAP, GRIFIN, SLIT3, ZNF384, HTR1B, FGFR1, CFAP69, NISCH, ADAM23, DYRK2, SULT2A1, ENPP4, ADTRP, SETD1B, DNAJC5, LOC112694756, MTCH1, LAMP2, PNMA1, TRABD2B, GTF2I, CCNF, PIGQ, NHLRC4, PAQR4,
HCN2, DNAJB14, ZBTB9, NXPH3, EXOC4, B3GNT9, GPR162, C1R, CTBP1, SPAG9, ARFIP2, RASSF2, TNFRSF13C, PTCH1, PROSER1, SUSD1, LAMB1, IRAK4, TTBK2, PINK1, RPS14, DAND5, MBTD1, UTP18, CAMK2N1,
NDRG1, MRPL37, TET2, NADK2, ARGLU1, RADX, KIAA0930, LRP6, LRCH1, CDYL2, KIAA1217, PHC1, MED16, DLG5, MAGIX, ICAM5, YOD1, KIAA0753, ECPAS, CLIC1, TRPV4, SCMH1, RICTOR, CEACAM21, ZDHHC20,
CPNE5, PADI4, ARFGEF2, UST, WDR91, KCNIP4, STAU2, ACVR1C, SLC25A28, TAF9B, SYNM, SUMO2, CACNG4, CDC73, POU2F2, CEP85, FZD10, SVIP, TAF5L, URB2, TMEM161A, JMJD4, KHSRP, SHKBP1, CINP,
CACNG8, KSR2, PCNX2, MSH5, CYP11A1, RMI1, IL4I1, MAGI3, GLUL, BTBD7, DMAC2L, MLKL, DENND11, CNTN1, CLOCK, PSD4, CAMK1D, SRF, ONECUT2, TWIST1, RCHY1, HSPE1, STON1, MAST2, ATPAF2,
SLC22A16, ADGRG3, KRCC1, NSUN7, LYPD1, LY6L, RNF5, BAK1, HBP1, SPMIP2, RAPGEF3, PAX7, DPY19L3, DHX9, TBX1, MSL1, AP2M1, CCN4, HOXB2, SLC14A1, ISYNA1, OGA, FZR1, CNOT2, MRGPRX1,
ALG10B, CLIC6, DKK3, RAD51D, SPIN2B, ACP7, DNTTIP2, ESX1, FGFR4, MS4A6A, SLCO3A1, ADAMTSL5, MIA3, ARMCX6, C1S, CERKL, OBSCN, SLC38A2, MORF4L1, TRHDE, B4GALNT3, RNF7, DNAJC11, LY6H, HDGFL1,
AHCYL1, SEMA4G, EIF4G2, HNRNPD, ARID1B, IRS1, RAMP3, PHOX2A, SPIRE2, FGF5, S100A9, RESP18, JAM2, ZP4, TCF3, PHF5A, LDLR, TMEM229B, CCNI, PALD1, CLXN, OBSL1, RIN2, EPCAM, CHRNB4,
NECTIN2, SLC16A7, PDE4C, USP46, OR5B3, RELT, PRPF38A, SUSD2, METAP1, KCNT2, SLAMF6, PPP1R1A, FARSB, FN1, EPHA8, PIK3R1, DYNLRB2, PLPP6, EGLN2, TRPT1, NUDT22, PRDM12, MYO1E, FBXO41, SELENOF,
ARHGEF25, PTBP3, MAG, MAF, MACF1, ZNF385A, MDGA1, COASY, CATSPER3, KLHL2, NKG7, BIRC6, CORO1C, SPRED2, CHEK2, CST11, SSC5D, PDCD1, MTCL2, CRHBP, ZDHHC8, DDTL, RPS19BP1, PRTN3, AMFR,
SYPL1, PODXL2, PDE2A, KCNC3, INHBA, DOCK5, CLSTN2, NDUFB3, TCEAL8, FOXA3, PPP1R12A, VSTM4, PPP1R9B, TOX, GDF6, PLCB3, SERTAD4, RAP1B, XPR1, TBX18, TMTC2, HMBOX1, SYPL2, EIF4H, CDH10,
GPR158, EMP2, SURF4, PLIN3, ITGB2, ABCA3, CMIP, KCNIP3, ANKDD1A, HID1, ACO2, TRIM6-TRIM34, HIF3A, EZH2, CAPNS1, ZMYND11, RAB20, PIAS4, ATP1A4, CDH22, NHEJ1, CNOT1, RAI1, ADISSP, TFCP2,
NIPBL, GPSM1, TOX3, HSPA4L, FNDC4, LRIG1, BTBD9, DNMT3B, LMX1A, SCD, DSCAM, HSD17B4, GRID1, PCM1, PSKH1, FGFR3, PLSCR4, BHLHA15, SCAMP5, AZIN2, SERPINB1, RILPL1, FBXO47, ADGRD1, CTNNBIP1,
CMYA5, FOXP1, CFAP418, PLAUR, NR4A3, TRIM24, RORA, LIN28B, CPEB1, GRIN2B, VGLL2, NELL2, PDLIM4, PRPS1L1, MAX, RTKN2, DUSP7, BEST2, KIF9, PADI2, VIM, ANKRD63, RBMS3, NAV1, UBXN10,
PLCH2, BRWD1, SH3D19, FXYD6-FXYD2, TFG, SCGB1A1, DBN1, DIP2B, KIF21B, RUVBL2, LRRC26, CDPF1, CIZ1, EGR2, LRRK2, KLHDC3, SPAG6, SH3KBP1, ZNRF3, VPS13C, ICOSLG, ACOT1, FOSL2, SLC25A53, EGFL8,
DNM3, ESPN, L2HGDH, TMEM255A, ZNF280D, CBX5, CARMIL1, EDA, NEK10, PLXDC2, ARAF, SLC16A9, RAP1A, CKS1B, RPSA, ERAP1, SNAPC4, SLC8B1, LINGO3, GMCL1, CSNK1E, HOXA9, TCEA3, UGP2, ADAMTS2,
SMAD4, INHA, DTD1, GLCE, MEX3D, PDS5A, ATP23, GAD2, PNCK, KCNIP2, CAND1, CASKIN2, GP9, RNF121, XNDC1N, CD248, NLK, RIMKLA, SPACA9, PIK3C2A, MRAP2, NAA80, STUM, POGZ, ZNF704,
MALT1, FBXW7, USP42, FLII, THUMPD3, EIF1AY, HBS1L, CRK, PTP4A3, MINDY2, NRG2, RAI2, MED13L, GSTA5, NFIX, RBM26, TENT5C, TTYH3, FNDC3B, GSTP1, SPINT2, KCNMB4, MYEF2, BMP4, HNRNPLL,
BOLL, ZNF467, GCLC, GDF7, SMIM44, POU5F1, STOX1, IL17RA, PDZD7, GSK3A, DHDH, MYL9, CDA, KREMEN2, ERCC8, NDUFAF2, SFTPA2, PAXBP1, CEP95, YPEL4, HNRNPH3, GRM7, NCOA6, TAMALIN, MAP3K7,
SLC23A1, ARPP21, HOMER3, TAF9, RYBP, GNG10, FLCN, RSF1, CEP170, CSF2RB, PITPNM3, NPY, OPA3, ZDHHC9, POU3F3, H1-6, MCF2L, GSKIP, EGFR, ATG2B, SAE1, HJV, CHST4, EZH1, HEYL,
FBXO11, PDE10A, STAMBP, CLEC11A, NFE2L2, COX14, RFX8, PDPN, CACNA2D1, LTBP3, RGS19, SPCS3, COL17A1, ITGA3, BANF1, RAB42, GOLGB1, RPRD1A, GPRC5A, PITX1, CACNA1G, SOCS2, EEPD1, RNF228, LAPTM5,
ESAM, DOK4, FAM131A, SH2B3, INAFM1, PCDH8, MARCHF4, RPS6KB1, TUBD1, KANK2, SNX12, KCNE4, LCMT2, ANAPC15, PRKAR1B, DNAAF5, SGCE, RTL1, ZNF768, PRCD, JAK2, MARCHF9, ZNF260, GALNT3, CCDC6,
SNX27, MTSS2, MIER2, GABRB1, GABRA4, CACUL1, TRIM62, DUSP12, SLC4A11, TCF20, CANX, NKX3-2, CPSF4L, CDH6, DNAJC17, ZBTB34, ZFX, PIP4K2A, CDR2, FGR, CDK1, SCN3B, PPP1CC, UNC5A, ACD,
SEPTIN5, TBC1D25, DGKI, BAG2, MAPK13, BACH2, RCN3, MORC4, TADA2B, PPP1R3F, TP53RK, TNRC18, OAT, ZBTB46, SPSB1, EOLA2, DCAF15, NAMPT, NUP54, PBXIP1, JUP, NUP210, GRIN3A, CTSF, B3GNT6,
ERAS, DNM1L, ID4, WIPI1, RAB8B, SAXO3, ZNF592, ACAA2, SCYL2, TGIF2, ZNF608, TUSC1, HYCC2, PEMT, NRN1, KLK10, FNDC3A, ADRM1, MYCBPAP, TRIML2, KCP, MMP28, SNTA1, RAB4B, NRBP2,
CUX1, CTAG1B, FRRS1L, OLFM1, ROPN1, HECA, CCDC85C, USP12, LRRN3, CAPRIN2, GAPT, SCUBE1, USP13, GOLGA7, ARK2C, DOLK, SATB2, TCF12, TULP1, WNT7B, EPHB4, ZCCHC3, TFAP4, ATXN1L, GPR155,
CYB561D1, DMRT1, FNBP1, ZNF25, SOAT2, TSPAN32, IQSEC1, TEX13B, ZFHX3, ATP5PB, OCLN, PNPLA7, HMOX2, SUSD3, ERG, SMURF2, ACTN2, TRPS1, RGS12, OR8K3, VIPR1, CNMD, GPRASP2, WDR53, SMOC1,
BRAF, ANK2, KCNQ5, TRAF7, PPP6R2, PKP1, SSBP4, AFG2A, RAD51C, TICRR, CYP3A5, ZFYVE9, CACTIN, TMEM235, RAD21, EHBP1L1, METTL21C, COX6B2, CD164L2, UPK1A, CRTC3, NR1H2, INTS7, DTL, PPP2R2C,
ABR, AKR1E2, MBD6, ERMP1, KIF1A, MTHFSD, PRSS22, STC2, RGMB, WFIKKN2, PKDCC, PLAT, PTX3, ELOVL1, MAP7D1, NCF2, SUPT5H, IPO9, SYCP2, BPI, DHX32, AK5, PRSS8, SLC6A8, FAIM2,
PALM2AKAP2, FAM168A, SLC2A5, LIN7A, ZBTB7A, HSPA8, POMGNT2, ANKS1A, BTG1, HOXC10, WASF3, AGER, RAB5B, E2F8, IRX3, KLF10, CEBPG, SLC12A7, INPP4B, RANBP3, SPHKAP, ZEB2, SYDE1, CCR7, MCM7,
SLC1A5, TSPAN11, BCL2L2, SH3BP5, CA14, RMND5A, FBF1, ELMOD3, ZNF362, SPOCK1, CSK, NTMT1, MBOAT2, TENM3, CYP26C1, TNFAIP6, NR2C2, SCRT1, CAMKK2, KHDC1L, PRKCA, TBC1D10C, CSF1, ADCY9, ADGRG6,
MED19, NCMAP, SPECC1, SLC7A7, FOXF1, TMEM87B, NAV3, TMEM88, UCP1, GAB2, G3BP2, DYDC1, ZNF326, PFDN6, SENP3, ERG28, COX7A1, IGF2BP1, CALM3, CREB3L4, HROB, SNX8, NOL4L, MGAT4B, ADRA1B,
PSMD1, KLK13, INO80D, USP38, ELOF1, ANO8, VPS37A, METTL4, MGAT5, ANTXRL, ZFP3, PANK1, NEMP1, CNPY3, SP6, UNG, KLRC1, HMX3, RNF152, SLITRK4, PSMC3, MYO9A, SENP8, SLC22A17, MED17,
CTHRC1, LCN2, HEBP2, HIPK2, TBXAS1, NEK3, TUBG1, RETREG3, NEUROG2, PCSK5, MRPL48, FCGR2C, GSE1, IL10RA, SLF2, AGRP, FADS6, PKNOX1, SRP68, UBC, HAUS7, TANK, SSH2, TRMT2B, CYP4F8,
TM9SF3, NOL4, TNFSF11, ASPDH, PRX, LRRC1, WNT10B, KRTCAP2, ZNF892, VPS26A, PJA2, JAZF1, PARP8, MRGPRE, CST7, RTBDN, KMT2C, GLG1, BUB1, TSC22D3, ACTN4, RAB40C, APH1A, OXCT2, ANKRD28,
MBIP, PHAX, PGPEP1, RPL8, CES3, RALA, FAM131B, P2RX2, LRP3, SACK1C, SIVA1, GLO1, LIF, MLLT3, NKX2-8, RAB28, GOLGA7B, GRK2, SIK2, NAP1L4, INTS9, LCTL, SLC25A35, SLC22A23, MROH6,
CACNA1B, PSMC4, DOCK7, PLP2, FXYD7, ZC3H7B, SBF1, GTSF1, PNOC, ZFYVE19, MERTK, SERBP1, TMEM170A, FFAR4, SH3BP4, OPTC, CHIC1, HELZ2, PPP2R3A, HSPA1B, LHPP, MAPK8IP2, HAPLN1, POLD1, XPNPEP3,
ST13, AGRN, TEAD4, OR52N4, ATXN2L, GNPDA1, GUCY2F, ERICH6, RAVER1, IGF2BP2, PATL1, TRNAU1AP, RAB24, DEDD2, SLC39A14, TYW3, RTN3, MMP17, KRT77, LSM14B, CLPTM1, PPM1N, AKIRIN1, UPF2, MAP4K2,
ASTN2, SCAI, SLC7A1, ATP8B2, HTR3A, TRIM56, IKBKE, YIPF3, ITPKB, PPP6R3, CLPSL2, HDGFL3, NCOA5, KLHL24, MINDY4, GARIN1B, TM2D2, THBS3, S100A6, HPCAL1, CLTB, SMAD6, LAMA1, PCNX4, MAP3K10,
ARHGAP10, ZNF763, HOXB5, RFLNB, TEAD2, CPT1C, TFPI, SRSF7, PLEKHO2, ARR3, SUCO, NPTN, GINS2, TGFB1, GSDMA, PISD, ARRDC1, AKR1D1, ATP9A, PUS7L, RGMA, NECTIN4, ATOH8, PELI3, NFKBIA,
NBEAL1, HYAL2, LHFPL2, ANAPC11, TMEM271, SMNDC1, PRKDC, LPCAT4, ANK1, CBR3, P3H2, PRKAR2B, PCGF1, PELI2, FOXP4, BATF2, TACR1, CDK4, SLC7A2, ZC3HAV1L, RRM2B, BGN, ZDHHC5, ZHX3, NFYB,
CBLN1, CASQ1, USP48, E2F3, GAL3ST4, SLC45A3, ADAMTS19, BTG2, SGSM1, INSYN1, GPSM2, TRIM36, TF, LDLRAD4, SLC46A2, TRIP6, ELMO3, FAM53B, ST3GAL1, SRMS, CDC34, CTXN3, SEMA7A, PCGF5, KDM1A,
DPY19L4, NUP188, IL9R, NKAIN4, TLE6, ATP1A2, N4BP1, UBTF, NAPSA, TGFBR2, FOXD3, NEK7, PDLIM5, SEC14L3, CSF2RA, EBF4, SCN5A, ZNF703, EPHX1, ARL4A, TPD52, RCE1, FOXO3, FBXO45, PSMD13,
SIRT3, PKN1, VPS35, ORC6, PDE7B, KDM6A, MCEE, CNTLN, DDX56, TOM1L1, ADGRA3, PRMT8, VPREB3, TGFBI, TMEM91, GDF15, IFT70B, PYGM, DOK6, GPHN, LMF2, LGALS3, DDHD1, SENP2, NEK1,
ZCCHC8, MYPOP, FBP1, UBALD1, OTUD3, FAAP100, TBC1D16, CCDC40, COMMD3-BMI1, IGFBP7, PUF60, CALY, TTC34, AJAP1, ARK2N, RUNX2, SNX18, CRYBG3, CYRIB, NICOL1, DISC1, RNASE3, ABCC8, PRR14L, RAB3D,
NHERF2, RASIP1, MIPEP, CHRM4, TMT1B, NDUFB8, NEURL3, KRT15, FOXA1, CACNG2, KRTAP10-11, SPTBN1, CPEB3, HRC, SPSB4, RNF113A, SPACA6, RELN, GIMAP5, MAN1A1, MEIS3, ATF5, ZNF804A, TRIM71, ZNF367,
RHBDD2, LIN28A, ARMC2, PGLYRP2, DHH, GJB6, BPTF, WDR72, AMH, GDF11, CCDC92B, NANOS1, TECPR2, TMEM100, FEZF1, WTIP, GABRD, BTN3A3, MACROH2A2, PAH, MLEC, HPS5, AOC3, CDH11, ZCCHC2,
ZSWIM9, CERK, PRKAG2, WDR59, POU4F2, NIPSNAP2, DOCK11, CLCC1, KDM4A, PURG, PHYHD1, CSNK2A2, ZNF574, SHD, SOST, IGSF1, ETV4, HSPD1, TTLL8, SAMTOR, GABBR1, KLHL7, EIF1, RSPO4, DEK,
FCGRT, DEFB4B, ELFN1, APOC3, HNRNPA1, KCNH4, PRR22, GSX2, KLHL5, DNAJC7, ZC3H12C, KCNK7, PIP5K1A, MED31, PCDH7, TNFRSF8, N4BP2L2, PTPRU, TMEM86B, EDDM3B, SLBP, CSNK1G1, PRKAB1, ADD3, CYP4F2,
CEBPA, SQSTM1, DYNLT4, SETD7, HCST, KRR1, IRF2BPL, ISG15, BMP7, SPRED1, TLX3, GRIN2C, LRSAM1, GID8, KANK1, SLC25A39, RIPPLY3, PLCD1, WDR33, SETDB1, MX1, ARL5C, RETN, SOX12, CCNL1,
RGS7, EID3, TMPRSS4, PRTG, PDZD4, ZSCAN20, UBE2M, RPS8, SYT5, ALG6, LPAR2, MECP2, BDP1, RAET1E, CCL24, FILIP1L, LRTM2, SDR42E2, TMEM185A, FKBP14, SKAP1, PDPK1, SDR39U1, UBE2L6, CCDC112,
DUSP6, IL15RA, PRRG4, BHMT2, DMGDH, TCF24, SLC4A3, SOS2, CDH15, SLC30A5, FN3K, CLTC, SLC60A2, STMP1, SDCCAG8, FRAS1, EMSY, NXPH2, TENT5A, BICRA, PRKAA1, ARHGEF15, GDPD3, NUP62, RORC,
PITPNM2, ACSL4, GPAT3, FOXL1, ADI1, LYRM1, GABRP, HNRNPA2B1, CHTOP, TMEM11, SALL1, TMC4, KIAA1671, GPER1, LRRC7, PGM3, HSD11B2, ANXA9, EAPP, FBXW11, RPS6KL1, RNF41, FMO4, LEMD2, EIF3G,
GATA3, KIF5A, TXLNG, SYSRN, RWDD3, TTLL13, RTL4, SCAMP3, NUP155, PRPSAP1, TRIM37, RIMS1, SKIL, UCP2, CLK3, DCC, SOX4, MESD, CYB5R3, CCAR2, SF3B4, TAF11, FAM120C, GRK3, POLGARF,
VEZF1, LONRF3, TARS3, SLC7A14, STPG3, PIGA, LRFN5, CDK17, SLC16A3, KCNH2, PPT1, GDPD2, FOLH1, SEMA3D, SERPINA10, CNBP, SGSM2, SLC7A5, MRM1, MAPK9, ZNF622, TRAFD1, UPF3B, HEY2, AHSG,
GPATCH1, SMARCA2, RAB4A, UQCC1, INPPL1, DLEU7, GNPTAB, DRAM1, PLPPR1, NEO1, TUBB2A, CELF3, MBNL3, KRTAP13-3, PRDM1, PGAM5, ELOA, ACYP2, BHLHE41, PDZD8, ZC3H10, AXDND1, IGFBP4, MYL12A, MYOM1,
TCF19, CCHCR1, STRN, OTULINL, ATG9B, FAM131C, MDM4, MKRN1, HDHD5, FAM117B, SUV39H1, PIP4K2B, WDR46, LRRC75A, RHOT2, FAM193B, UNC13A, UAP1, ADAM9, IER3, RPS28, NDUFA7, KHDC4, MNDA, TSC22D4
